Organism: Homo sapiens
Source: miEAA, GO Annotations indirect mature

microRNAs (35):
- hsa-miR-3616-3p
- hsa-miR-3202
- hsa-miR-1184
- hsa-miR-3165
- hsa-miR-6762-5p
- hsa-miR-4527
- hsa-miR-4533
- hsa-miR-3166
- hsa-miR-149-5p
- hsa-miR-1273h-3p
- hsa-miR-4436b-3p
- hsa-miR-6134
- hsa-miR-17-3p
- hsa-miR-615-3p
- hsa-miR-6879-5p
- hsa-miR-1205
- hsa-miR-6503-5p
- hsa-miR-3179
- hsa-miR-6735-5p
- hsa-miR-4771
- hsa-miR-2467-3p
- hsa-miR-4640-5p
- hsa-miR-92a-3p
- hsa-miR-3158-5p
- hsa-miR-4726-5p
- hsa-miR-3190-3p
- hsa-miR-6845-5p
- hsa-miR-1-3p
- hsa-miR-4632-5p
- hsa-miR-6880-5p
- hsa-miR-8071
- hsa-miR-17-5p
- hsa-miR-7843-5p
- hsa-miR-484
- hsa-miR-4257

microRNA set: Noc2p-Noc3p complex (GO:0030691)
